ETS1 (Homo sapiens): relations recorded in curated interaction databases

ETS1 interacts with AARS1 (IntAct) [PMID 20195357]; ACAD8 (IntAct) [PMID 20195357]; APLP2 (IntAct/BioGRID) [PMID 20195357]; APP (BioGRID) [PMID 21832049]; AR (IntAct/BioGRID) [PMID 17721441, 25241761]; ARID1A (IntAct/BioGRID) [PMID 35140242]; ARID1B (IntAct/BioGRID) [PMID 35140242]; ARID2 (IntAct/BioGRID) [PMID 35140242]; ARID4B (IntAct/BioGRID) [PMID 20195357]; ARL6IP4 (IntAct/BioGRID) [PMID 20195357]; ATF2 (BioGRID) [PMID 7774816]; ATP2B1 (IntAct/BioGRID) [PMID 25609649]; BAP1 (IntAct/BioGRID) [PMID 35140242]; BCL7A (IntAct/BioGRID) [PMID 35140242]; BCL7C (IntAct/BioGRID) [PMID 35140242]; BPTF (IntAct/BioGRID) [PMID 35140242]; BRCA1 (BioGRID) [PMID 11313879]; BRD7 (IntAct/BioGRID) [PMID 35140242]; C1orf52 (IntAct) [PMID 20195357]; CAMK2A (HPRD) [PMID 12475968]; CAMK2B (HPRD) [PMID 12475968]; CBFB (BioGRID) [PMID 31253590]; CDC5L (IntAct) [PMID 20195357]; CENPB (IntAct) [PMID 20195357]; CHI3L2 (IntAct/BioGRID) [PMID 25609649].
ETS1 interacts with CHMP4A (IntAct) [PMID 20195357]; COP1 (IntAct/BioGRID) [PMID 25117710]; CPLX2 (IntAct) [PMID 20195357]; CREB1 (BioGRID) [PMID 18676374]; CREBBP (IntAct/BioGRID/HPRD) [PMID 7774816, 9528793, 15572696, 18443043, 35140242]; CTNNB1 (IntAct) [PMID 24562386]; CYBC1 (IntAct/BioGRID) [PMID 20195357]; CYP51A1 (IntAct) [PMID 20195357]; DAXX (BIND/IntAct/BioGRID/HPRD) [PMID 10698492, 15247905, 16861237]; DNMT3L (BioGRID) [PMID 24952347]; DPF1 (IntAct/BioGRID) [PMID 35140242]; DPF2 (IntAct/BioGRID) [PMID 35140242]; DYNLL2 (IntAct/BioGRID) [PMID 35140242]; EIF3A (IntAct) [PMID 20195357]; EIF3D (IntAct) [PMID 20195357]; EIF5B (IntAct/BioGRID) [PMID 20195357]; ELAVL1 (BioGRID) [PMID 19322201]; ELP2 (IntAct) [PMID 20195357]; EMSY (IntAct/BioGRID) [PMID 35140242]; EP300 (BioGRID/HPRD) [PMID 10358095, 10942770, 15572696]; EP400 (IntAct/BioGRID) [PMID 35140242]; EPAS1 (BioGRID) [PMID 12464608]; EPRS1 (IntAct) [PMID 20195357]; ETS2 (DIP/BioGRID/HPRD) [PMID 9334186, 26389665]; FAM171A1 (IntAct) [PMID 20195357].
ETS1 interacts with FOS (HPRD) [PMID 8557686]; FOXO1 (IntAct) [PMID 24419615]; GATA3 (HPRD) [PMID 10212281]; GATAD1 (IntAct/BioGRID) [PMID 35140242]; GGA2 (IntAct) [PMID 37219487]; GGA3 (IntAct) [PMID 37219487]; GNAS (IntAct) [PMID 20195357]; HIVEP1 (IntAct/BioGRID) [PMID 35140242]; HMGB1 (IntAct) [PMID 20195357]; HSPB1 (BioGRID) [PMID 31615977]; HTATIP2 (HPRD) [PMID 18537194]; HUWE1 (BioGRID) [PMID 34900980]; IFNL1 (IntAct) [PMID 33179750]; JUN (IntAct/BioGRID/HPRD) [PMID 8557686, 20195357]; JUND (IntAct) [PMID 20195357]; KAT2B (BioGRID) [PMID 18443043]; KDM2B (IntAct/BioGRID) [PMID 35140242]; KDM6A (IntAct/BioGRID) [PMID 35140242]; KMT2D (IntAct/BioGRID) [PMID 35140242]; LAS1L (IntAct) [PMID 20195357]; MAF (BioGRID/HPRD) [PMID 9566892]; MAPK1 (IntAct/BioGRID/HPRD) [PMID 16045329, 22521293, 25241761]; MAPK14 (IntAct) [PMID 22521293]; MAPK3 (HPRD) [PMID 11948414]; MAPK7 (BioGRID/HPRD) [PMID 11948414, 12048211].
ETS1 interacts with MBIP (IntAct/BioGRID) [PMID 35140242]; MED23 (BioGRID) [PMID 15572696]; MEIS1 (IntAct/BioGRID/HPRD) [PMID 18692240]; MGA (IntAct/BioGRID) [PMID 35140242]; NCL (IntAct/BioGRID) [PMID 20195357]; NCOA1 (BioGRID) [PMID 15788656]; NCOA3 (BIND/BioGRID) [PMID 15788656]; NCOR1 (BIND/BioGRID/HPRD) [PMID 15788656]; NEFM (IntAct) [PMID 20195357]; NFKB1 (IntAct/BioGRID/HPRD) [PMID 9094628, 25241761, 35140242]; NFKB2 (IntAct/DIP) [PMID 26389665]; NFRKB (IntAct/BioGRID) [PMID 35140242]; NOMO2 (IntAct) [PMID 20195357]; NR3C1 (HPRD) [PMID 11279115]; PARP1 (IntAct/BioGRID) [PMID 21575865, 29912634]; PAX5 (BIND/HPRD) [PMID 10022910, 11779502, 12221090]; PAXIP1 (IntAct/BioGRID) [PMID 35140242]; PBRM1 (IntAct/BioGRID) [PMID 35140242]; PCNX1 (IntAct) [PMID 20195357]; PFDN5 (IntAct) [PMID 20195357]; PHF10 (IntAct/BioGRID) [PMID 35140242]; PHF12 (IntAct/BioGRID) [PMID 35140242]; PHF14 (IntAct) [PMID 20195357]; PIAS4 (BioGRID) [PMID 16862185, 17456046]; PKM (BioGRID) [PMID 25609649].
ETS1 interacts with PLEC (BioGRID) [PMID 20842667]; POU1F1 (IntAct/HPRD) [PMID 9032233]; PPME1 (IntAct) [PMID 20195357]; PRKDC (IntAct) [PMID 21575865]; PTEN (BioGRID) [PMID 21532586]; RAD23B (IntAct) [PMID 20195357]; RBBP6 (BioGRID/HPRD) [PMID 18851979]; RPL13A (IntAct/BioGRID) [PMID 20195357]; RPS6KC1 (IntAct) [PMID 20195357]; RUNX1T1 (BioGRID) [PMID 7774816]; RUNX2 (BioGRID/HPRD) [PMID 9794229]; SCOC (IntAct) [PMID 20195357]; SERBP1 (IntAct) [PMID 20195357]; SET (IntAct) [PMID 20195357]; SLIT2 (IntAct) [PMID 20195357]; SMAD3 (IntAct/BioGRID/HPRD) [PMID 11590145, 15001984, 25241761]; SMARCA2 (IntAct/BioGRID) [PMID 20195357, 35140242]; SMARCA4 (IntAct/BioGRID) [PMID 35140242]; SMARCB1 (IntAct/BioGRID) [PMID 35140242]; SMARCC1 (IntAct/BioGRID) [PMID 35140242]; SMARCC2 (IntAct/BioGRID) [PMID 35140242]; SMARCD1 (IntAct/BioGRID) [PMID 35140242]; SMARCD2 (IntAct/BioGRID) [PMID 35140242]; SMARCD3 (IntAct/BioGRID) [PMID 35140242]; SMARCE1 (IntAct/BioGRID) [PMID 35140242].
ETS1 interacts with SP1 (BioGRID/HPRD) [PMID 15001984, 25363021]; SP100 (BIND/IntAct/BioGRID/HPRD) [PMID 11909962, 15247905]; SPI1 (BioGRID) [PMID 9681824]; SPTBN4 (BioGRID) [PMID 33961781]; SRA1 (BioGRID) [PMID 20398657]; SRC (BIND/IntAct/HPRD) [PMID 15788656, 25117710]; SRCAP (IntAct/BioGRID) [PMID 35140242]; SRSF11 (IntAct/BioGRID) [PMID 20195357, 21988832]; SS18L1 (IntAct/BioGRID) [PMID 35140242]; STAT5B (HPRD) [PMID 10815800]; STAT6 (HPRD) [PMID 15199062]; SV2A (IntAct) [PMID 20195357]; TAF6 (IntAct/BioGRID) [PMID 35140242]; TAL1 (IntAct) [PMID 21179004]; TBP (BioGRID) [PMID 25363021]; TCEAL3 (IntAct) [PMID 20195357]; TCF4 (IntAct) [PMID 24562386]; TDP2 (BIND/IntAct/BioGRID/HPRD) [PMID 12743594, 15247905]; THUMPD1 (IntAct/BioGRID) [PMID 25609649]; TLE3 (BioGRID) [PMID 37689310]; TLX1 (IntAct) [PMID 22516263]; TLX3 (IntAct) [PMID 22516263]; TP53 (BioGRID) [PMID 14586398, 18374905, 24857950]; TRIM24 (IntAct/BioGRID) [PMID 35140242]; TRPS1 (IntAct/BioGRID) [PMID 35140242].
ETS1 interacts with TSC1 (IntAct) [PMID 20195357]; TTC3 (IntAct) [PMID 20195357]; UBE2I (BioGRID/HPRD) [PMID 9333025]; UBN2 (IntAct/BioGRID) [PMID 35140242]; WDR17 (IntAct) [PMID 20195357]; XRCC5 (IntAct) [PMID 21575865]; XRCC6 (IntAct/BioGRID) [PMID 21575865, 29912634]; ZBTB7A (BioGRID) [PMID 24857950]; ZFR (IntAct) [PMID 20195357]; ZMAT2 (IntAct) [PMID 20195357]; ZMIZ1 (BioGRID) [PMID 26522984]; ZNHIT6 (IntAct) [PMID 20195357].
ETS1 is in a complex with ETS2 (CORUM) [PMID 9334186]; PRRX1 (CORUM) [PMID 29275566].